Transcription factor: AT3G24120 (part 7 of 7)
Species: Arabidopsis thaliana
Database: AGRIS AtRegNet

DAP-seq targets, PMID 27203113, continued:
LEA4-5, LEC1, LEC2, LecRK-I.9, LECRKA4.2, LEJ1, LEJ2, LETM1, LETM2, LEW1, LFR, LFY, LGT5, LGT8, LGT9, LHB1B2, LHCA1, LHCA2, LHCA3, LHCA4, Lhca5, LHCB2.1, LHCB2.2, LHCB3, LHCB4.1,
LHCB4.2, LHCB5, LHT1, LHT2, LHT7, LHW, LHY, LIF2, LIG1, LigB, LIL3:1, LIL3:2, LINC2, LINC3, LINC4, LIP1, LIS, LLG1, LLG3, LNG1, LNG2, LNO1, LOB, LOG1, LOG2,
LOG3, LOG4, LOG5, LOG6, LOG7, LOG8, LOH1, LOH2, LOJ, LON1, LON2, LON4, LOS1, LOS2, LOS4, LOV1, LOX1, LOX2, LOX3, LOX4, LOX5, LPA19, LPA2, LPA3, LPA66,
LPAT2, LPAT4, LPD1, LPLAT1, LPLAT2, LPP3, LPP4, LPPepsilon1, LPPepsilon2, LPPgamma, LPR1, LPR2, LpxA, LpxD1, LpxD2, LpxK, LQY1, LRB1, LRL1, LRL2, LRL3, LRR XI-23, LRS1, LRX2, LRX3,
LSD1, LSF1, LSF2, LSH1, LSH10, LSH2, LSH4, LSH5, LSH6, LSH7, LSH9, LSM1B, LSM3A, LSM3B, LSM6B, LSMT-L, LSU1, LSU2, LSU3, LSU4, LTA3, LTI78, LTL1, LTO1, LTP,
LTPG1, LUH, LUL2, LUL3, LUP1, LUP2, LUP5, LURE1.1, LURE1.2, LUT2, LWD2, LYK2, LYK4, LYK5, LYM3, LZF1, MAA3, MAB1, MAC3A, MAC3B, MAC5A, MAC5B, MAC5C, MAD1, MAF1,
MAG1, MAG2, MAK10, MAKR1, MAKR2, MAKR4, MAKR5, MAKR6, MAM1, MAMI, MAML-4, maMYB, MAN1, MAN5, MAN6, MAN7, MAP18, MAP1A, MAP1C, MAP1D, MAP2A, MAP3KA, MAP65-5, MAP65-7, MAP65-8,
MAP65-9, MAP70-1, MAP70-2, MAP70-4, MAPKKK13, MAPKKK14, MAPKKK15, MAPKKK16, MAPKKK18, MAPKKK19, MAPKKK20, MAPKKK21, MAPKKK5, MAPKKK6, MAPKKK9, MAPR3, MAT3, MAX2, MBD02, MBD10, MBD13, MBD3, MBD6, MBD7, MBD8,
MBD9, MBF1A, MBF1B, MBP1, MBR1, MC1, MC2, MC3, MC4, MC5, MC7, MC8, MC9, MCA2, MCC1, MCD1, MCM10, MCM2, MCM3, MCM5, MCM8, MCM9, MCT1, MDA1, MDAR4,
MDAR6, MDHAR, MDP40, MEA, MEB1, MEB2, MED19A, MED21, MED31, MED32, MEE11, MEE12, MEE13, MEE14, MEE15, MEE16, MEE18, MEE20, MEE21, MEE22, MEE23, MEE25, MEE26, MEE27, MEE29,
MEE3, MEE38, MEE39, MEE40, MEE44, MEE45, MEE47, MEE48, MEE49, MEE51, MEE53, MEE55, MEE56, MEE57, MEE60, MEE62, MEE65, MEE66, MEE9, MEF14, MEF18, MEF19, MEF20, MEF22, MEF29,
MEF3, MEF8, MEF8S, MEI1, MEMB11, MEMB12, MENG, MES10, MES11, MES12, MES16, MES17, MES3, MES7, MET1, MET18, MFDX1, MFDX2, Mfl1, MGD1, MGD2, MGDC, MGE1, MGL, MGP,
MGP1, MGP2, MGP3, MGP4, MGT2, MGT5, MGT6, MGT7, MHK, MHX, MIA40, MIF1, MIF2, MIF3, Mik, MIND, MIOX2, MIOX4, MIOX5, MIPS1, MIPS3, MIR156a, MIR156c, MIR156d, MIR156e,
MIR156g, MIR157a, MIR157c, MIR158a, MIR158b, MIR159a, MIR159b, MIR159c, MIR160a, MIR160c, MIR162a, MIR162b, MIR164b, MIR165a, MIR165b, MIR166a, MIR166b, MIR166d, MIR166e, MIR166f, MIR167a, MIR167d, MIR168a, MIR168b, MIR169b,
MIR169c, MIR169d, MIR169e, MIR169f, MIR169g, MIR169h, MIR169i, MIR169j, MIR169k, MIR169l, MIR169n, MIR171a, MIR171b, MIR172a, MIR172b, MIR172d, MIR172e, MIR173, MIR2111a, MIR2111b, MIR319a, MIR319b, MIR390a, MIR390b, MIR391,
MIR393b, MIR394a, MIR394b, MIR395b, MIR395c, MIR395d, MIR395f, MIR396a, MIR396b, MIR397a, MIR398b, MIR399a, MIR399b, MIR399c, MIR399d, MIR399e, MIR399f, MIR402, MIR403, MIR406, MIR408, MIR413, MIR416, MIR418, MIR419,
MIR426, MIR447a, MIR447b, MIR472, MIR775, MIR778, MIR779, MIR780, MIR781a, MIR822, MIR823, MIR824, MIR826a, MIR827, MIR832, MIR833a, MIR835, MIR839, MIR840, MIR842, MIR845a, MIR847, MIR850, MIR852, MIR853,
MIR858a, MIR860, MIR861, MIR863, MIR864, MIR865, MIR867, MIR868, MIRO2, MIRO3, MIS12, MK, MKK10, MKK3, MKK4, MKK5, MKK6, MKK7, MKK8, MKK9, MKP1, MKP2, MKS1, ML1, ML2,
ML3, ML4, ML5, MLH1, MLH3, MLO1, MLO10, MLO11, MLO12, MLO13, MLO14, MLO2, MLO4, MLO5, MLO6, MLO8, MLO9, MLP165, MLP168, MLP28, MLP31, MLP34, MLP423, MMD1, mMDH2,
MMT, MMZ2, MMZ3, MNP, MO1, MOL1, MOP10, MOR1, MORF1, MORF4, MORF6, MOS1, MOS11, MOS14, MOS4, MOS6, MOS7, MOT1, MP, MPB2C, MPK1, MPK10, MPK12, MPK14, MPK15,
MPK18, MPK2, MPK20, MPK3, MPK4, MPK6, MPK7, MPK9, MPPalpha, MPPBETA, MPS1, MRD1, MRE11, MRH1, MRH2, MRL7, MRLK, MRN1, MRPL11, MRU1, MS1, MS2, MS3, MS5, MSBP1,
mSFC1, MSH1, MSH2, MSH3, MSH4, MSH5, MSH6, MSH7, MSI2, MSL10, MSL2, MSL3, MSL4, MSL6, MSL9, MSP2, MSR1, MSRA5, MSRB1, MSRB2, MSRB3, MSRB4, MSRB5, MSRB6, MSRB7,
MSRB8, MSRB9, MSS3, MST1, MT1B, MT2B, MT3, MTA, MTHFR1, MTHFR2, MTK, mtLPD2, MTM1, MTM2, MTN1, MTO1, MTO3, MTPB1, MTR4, MTSSB, MUB1, MUB2, MUB4, MUB6, MUG1,
MUG4, MUG6, MUG7, MUM2, MUM4, MUR1, MUR3, MUR4, MURE, MUTE, MVD1, MYA1, MYA2, MYB0, MYB1, MYB10, MYB104, MYB105, MYB107, MYB108, MYB109, MYB110, MYB111, MYB112, MYB113,
MYB114, MYB115, MYB116, MYB117, MYB118, MYB119, MYB12, MYB120, MYB121, MYB122, MYB13, MYB16, MYB17, MYB19, MYB2, MYB20, MYB22, MYB23, MYB24, MYB25, MYB28, MYB29, MYB3, MYB30, MYB305,
MYB31, MYB32, MYB33, MYB34, MYB37, MYB39, MYB3R-3, MYB3R-5, MYB3R2, MYB4, MYB40, MYB41, MYB43, MYB47, MYB48, MYB49, MYB4R1, MYB5, MYB51, MYB55, MYB56, MYB57, MYB58, MYB59, MYB6,
MYB60, MYB61, MYB62, MYB64, MYB65, MYB67, MYB68, MYB69, MYB7, MYB70, MYB72, MYB73, MYB74, MYB77, MYB78, MYB79, MYB80, MYB81, MYB82, MYB83, MYB84, MYB87, MYB88, MYB9, MYB90,
MYB92, MYB93, MYB95, MYB96, MYB97, MYBC1, MYBL2, MYBR1, MYC2, MYC3, MYC4, MYR1, MYR2, NAC006, NAC007, NAC010, NAC011, NAC012, NAC014, NAC016, NAC017, NAC019, NAC023, NAC024, NAC027,
NAC028, NAC032, NAC038, NAC041, NAC042, NAC045, NAC046, NAC047, NAC049, NAC052, NAC053, NAC058, NAC060, NAC061, NAC062, NAC066, NAC070, NAC074, NAC075, NAC076, NAC077, NAC080, NAC083, NAC084, NAC086,
NAC088, NAC090, NAC094, NAC095, NAC096, NAC099, NAC100, NAC101, NAC102, NAC103, NAC105, NAC2, NAC3, NAC6, NADK1, NADK2, NADK3, NADP-ME1, NADP-ME2, NADP-ME3, NAGK, NAGS1, NAGS2, NAI1, NAI2,
NAK, NAKR1, NAKR2, NAKR3, NAM, NAMT1, NANA, NAP, NAP12, NAP1;1, NAP1;2, NAP1;3, NAP57, NAP7, NAPRT1, NARA5, NAS1, NAS2, NAS3, NAS4, NAT12, NAT7, NBP35, NBS1, NCBP,
NCED2, NCED3, NCED5, NCED6, NCED9, NCLPP7, NCRK, NDA1, NDA2, NDB1, NDB2, NDB4, NDC1, NDF5, NdhL, NdhO, NdhU, NDL2, NDL3, NDP1, NDPK1, NDPK2, NDPK3, NDR1, NEDD1,
NEK2, NEK3, NEK4, NEK5, NEK6, Nek7, NERD, NET1A, NET1B, NET1C, NET1D, NET2B, NET2D, NET3A, NET3C, NET4A, NET4B, NF-YA2, NF-YA3, NF-YA4, NF-YA5, NF-YA6, NF-YA7, NF-YA8, NF-YB1,
NF-YB10, NF-YB13, NF-YB2, NF-YB5, NF-YB8, NF-YC10, NF-YC12, NF-YC3, NF-YC7, NF-YC8, NF-YC9, NFC5, NFD1, NFD3, NFD4, NFS1, NFU1, NFU2, NFU5, NFXL1, NFXL2, NG1, NGA1, NGA2, NGA3,
NGA4, NHD2, NHL2, NHL3, NHL8, NHO1, NHX1, NHX2, NHX4, NHX5, NHX6, NHX8, NIA2, NiaP, NIC1, NIC3, NIG, NIH, NIK1, NIK2, NIK3, NIMIN-3, NIP1, NIP1;2, NIP2;1,
NIP4;1, NIP4;2, NIP5;1, NIP6;1, NIR1, NIT1, NIT3, NIT4, NKS1, NLA, NLM1, NLP1, NLP7, NMD3, NMNAT, NMT1, NodGS, NOF1, NOGC1, NOI, NOL, NOP10, NOP56, NOV, NOXY2,
NOXY38, NP2, NP3, NPC2, NPC3, NPC4, NPC5, NPC6, NPG1, NPH3, NPH4, NPL41, NPQ7, NPR1, NPR4, NPSN12, NPSN13, NPX1, NPY2, NPY3, NPY4, NPY5, NQR, NRAMP1, NRAMP2,
NRAMP4, NRAMP5, NRAMP6, NRB4, NRP1, NRP2, NRPA1, NRPA2, NRPB1, NRPB10, NRPB2, NRPB3, NRPB4, NRPB5, NRPB6A, NRPB6B, NRPB8A, NRPB9B, NRPC2, NRPD1A, NRPD1B, NRPD2A, NRPD2B, NRPD4, NRPD7,
NRPE7, NRS/ER, NRT1.1, NRT1.5, NRT1.6, NRT1.7, NRT1.8, NRT1.9, NRT1:2, NRT2.2, NRT2.3, NRT2.4, NRT2.5, NRT2.6, NRT2.7, NRT2:1, NS1, NSF, NSH3, NSL1, NSP1, NSP3, NST-K1, NST1, NTH2,
NTL, NTL8, NTL9, NTMC2T2.1, NTMC2T4, NTMC2T5.1, NTMC2T5.2, NTMC2T6.1, NTRB, NTT, NTT1, NUB1, NUC, NUC-L1, NUC-L2, NUDT10, NUDT11, NUDT12, NUDT16, NUDT17, NUDT18, NUDT2, NUDT20, NUDT21, NUDT22,
NUDT24, NUDT4, NUDT7, NUDT8, NUDT9, NUDX13, NUDX14, NUDX15, NUDX23, NUDX25, NUDX26, NUDX27, NUP1, NUP155, NVL, NYE1, OASA2, OASB, OASC, OBF5, OBP1, OBP2, OBP3, OBP4, OCT1,
OCT2, OCT4, OCT6, OEP16-1, OEP16-3, OEP37, OEP7, OEP80, OFP11, OFP13, OFP14, OFP16, OFP18, OFP4, OFP6, OFP7, OFP9, OHP, OHP2, OLEO2, OLEO3, OLEO4, OLI2, OMR1, OMTF3,
OPR1, OPR2, OPS, OPT1, OPT2, OPT3, OPT5, OPT6, OPT7, OPT8, OPT9, ORA47, ORA59, ORC2, ORC3, ORC4, ORC5, ORC6, ORG4, ORP1D, ORP2A, ORP2B, ORP4C, OS9, OSB3,
OSH1, OSM34, OST1, OTLD1, OTP51, OTP70, OTP80, OTP81, OTP82, OTP85, OTS2, OVA6, OVA9, OXA1, OXA1L, OXP1, OXS2, OZF1, OZF2, OZS1, P1R1, p24beta2, p24delta5, P4H13, P4H2,
P4H5, P58IPK, P5CR, P5CS1, P5CS2, PA2, PA200, PAA1, PAA2, PAB1, PAB3, PAB4, PAB6, PAB7, PAB8, PABN1, PAC, PAC1, PAD2, PAD3, PAD4, PAE1, PAE2, PAF1, PAH1,
PAH2, PAHX, PAI3, PAKRP1, PAL1, PAL2, PAL3, PAL4, PAM1, PAN, PANC, PANK2, PAO1, PAO2, PAO4, PAO5, PAP1, PAP10, PAP11, PAP13, PAP14, PAP15, PAP16, PAP17, PAP18,
PAP19, PAP2, PAP20, PAP21, PAP23, PAP24, PAP25, PAP26, PAP28, PAP3, PAP7, PAP8, PAP9, PAPP2C, PAPS2, PAPS3, PARC6, PARG2, PARP1, PARP2, PARVUS, PAS1, PAS2, PAT2, PATL1,
PATL2, PBB1, PBB2, PBC2, PBCP, PBD1, PBD2, PBE1, PBL1, PBP1, pBRP2, PBS1, PC-MYB1, PC1, PCAP1, PCB2, PCK1, PCK2, PCL1, PCME, PCN, PCNA1, PCNA2, PCR11, PCR2,
PCS1, PCS2, PDCB4, PDCB5, PDE135, PDE149, pde191, pde194, PDE247, PDE312, PDE320, PDE327, PDE331, PDE337, PDE338, PDE345, PDF1, PDF1.2c, PDF1A, PDF1B, PDF2, PDF2.1, PDIL1-1, PDIL1-2, PDIL1-4,
PDIL1-5, PDIL2-2, PDIL2-3, PDIL5-1, PDIL5-3, PDIL5-4, PDK, PDK1, PDLP1, PDLP2, PDLP3, PDLP4, PDLP7, PDLP8, PDR2, PDS1, PDS3, PDV1, PDX2, PECT1, PEI1, PELPK1, PELPK2, PEN1, PEN2,
PEN3, PEP, PEP7, PEPC1, PEPKR1, PEPKR2, PEPR1, PEPR2, PERK1, PERK10, PERK11, PERK12, PERK14, PERK3, PERK5, PERK6, PERK7, PERK8, PERK9, PES2, PEX1, PEX11A, PEX11B, PEX11C, PEX12,
PEX13, PEX14, PEX19-1, PEX19-2, PEX22, PEX3, PEX3-1, PEX4, PEX5, PEX6, PFA-DSP1, PFA-DSP2, PFA-DSP3, PFA-DSP4, PFA-DSP5, PFC1, PFD1, PFD3, PFD5, PFD6, PFK1, PFK4, PFK5, PFK6, PFK7,
PFL, PFN2, PFT1, PG2, PGA4, PGAZAT, PGDH, PGK, PGK1, PGL1, PGL2, PGL5, PGM, PGM2, PGM3, PGP1, PGP10, PGR7, PGRL1B, PGSIP1, PGSIP2, PGSIP3, PGSIP4, PGSIP5, PGSIP6,
PGSIP7, PH1, PHB, PHB3, PHB4, PHB5, PHF1, PHI-1, PHL1, PHO1, PHO1;H1, PHO2, PHOS32, PHOS34, PHOT1, PHOT2, Phox1, Phox2, Phox3, Phox4, PHP, PHR1, PHR2, PHS1, PHS2,
PHT1;1, PHT1;2, PHT1;3, PHT1;4, PHT1;5, PHT1;6, PHT1;7, PHT1;8, PHT1;9, PHT2;1, PHT3;1, PHT3;2, PHT4;1, PHT4;2, PHT4;3, PHT4;6, PHV, PHYA, PHYB, PHYC, PHYD, PHYE, PHYLLO, PI, PI-4KBETA1,
PI-4KBETA2, PI4K GAMMA 1, PI4K GAMMA 7, PIA1, PID, PIE1, PIF7, PIL1, PIL5, PIL6, PIMT1, PIMT2, PIN1, PIN1AT, PIN5, PIN7, PIN8, PIP, PIP1;4, PIP1;5, PIP2;4, PIP2;8, PIP2E, PIP3, PIP5K1,
PIP5K2, PIP5K3, PIP5K4, PIP5K5, PIP5K6, PIP5K9, PIPK11, PIR121, PIRL2, PIRL3, PIRL4, PIRL5, PIRL6, PIRL7, PIRL8, PIRL9, PIS1, PIS2, PIT1, PK1, PK1B, PK3, PKDM7D, PKP-BETA1, PKp3,
PKR2, PKS1, PKS2, PKS4, PKT3, PKT4, PLA-I{beta]2, PLA-I{gamma}1, PLA2-BETA, PLA2-DELTA, PLA2-GAMMA, PLA2A, PLAT1, PLAT3, PLC1, PLC2, PLC4, PLC5, PLC9, PLDALPHA1, PLDALPHA2, PLDALPHA3, PLDBETA2, PLDDELTA, PLDEPSILON,
PLDP1, PLDP2, PLE, PLIM2c, PLL2, PLL3, PLL5, PLP3a, PLP3b, PLP4, PLP6, PLP8, PLP9, PLPB, PLR1, PLSP1, PLT1, PLT2, PM-ANT, PMAT1, PMAT2, PMD2, PMDH1, PMDH2, PME1,
PME2, PME3, PME31, PME5, PME61, PMEAMT, PMEI1, PMEI5, PMEPCRF, PMH2, PMI1, PMI15, PMR5, PMS1, PMSR2, PMSR3, PMT2, PMT5, PMT6, PMZ, PNC2, PNG1, PNM1, PNP-A, PnsB1,
PnsB2, PnsB3, PnsB5, PnsL1, PNT1, POB1, POK, POK2, POL, POLA3, POLD4, POLGAMMA1, POLGAMMA2, POP1, POP2, POP4, PORA, PP2-A10, PP2-A11, PP2-A14, PP2-A15, PP2-A2, PP2-A3, PP2-A7, PP2-A9,
PP2-B1, PP2-B13, PP2-B14, PP2-B4, PP2-B5, PP2-B6, PP2-B7, PP2A, PP2A-1, PP2A-2, PP2A-3, PP2AA3, PP2C5, PP2C52, PP2C74, PP2CA, PP2CG1, PP5.2, PP7, PPa1, PPa3, PPa4, PPa5, PPa6, PPAN,
PPC1, PPC2, PPC3, PPC4, PPCK1, PPCK2, PPH, PPI1, PPI2, PPK1, PPL1, pPLAIIIbeta, PPOX, PPR336, PPT1, PPX1, PPX2, PQL3, PR1, PR5K, PRA1.A2, PRA1.A3, PRA1.B2, PRA1.B6, PRA1.E,
PRA1.F4, PRA1.H, PRA7, PRAF1, PRD1, PRE1, PRE5, PREP1, PREP2, PRF1, PRH75, PRHA, PRIN2, PRK, PRK1, PRK3, PRK4, PRK5, PRK6, PRL, PRL1, PRMT1A, PRMT4A, PRMT4B, PRMT7,
PRN, PROPEP1, PROPEP2, PROPEP3, PROPEP5, PRORP1, PRORP2, PROT1, PROT2, ProT3, PRP2, PRP3, PRP39, PRP39-2, PRP4, PRP40A, PRP40B, PRP40C, PRPL28, PRR1, PRR3, PRR5, PRR7, PRS, PRS2,
PRS3, PRT1, PRT6, Prx37, PRX52, PRXCA, PRXIIF, PRXQ, PRXR1, PS1, PS2, PSAD-1, PSAD-2, PSAE-1, PSAF, PSAH-1, PSAH2, PSAL, PSAT1, PSB29, PSBO2, PSBP-1, PSBP-2, PSBQ-2, PSBR,
PSBW, PSD, PSD1, PSD2, PSD3, PSEUDOSRKA, PSF1, PSK2, PSK3, PSK4, PSK6, PSKR1, PSKR2, PSL4, PSP, PSRP2, PSRP3/2, PSS1, PSY, PSY1, PSY1R, PTAC12, PTAC14, PTAC15, PTAC17,
PTAC18, PTAC3, PTAC5, PTAC6, PTB1, PTB3, PTEN1, PTF1, PTL, PTM, PTP1, PTR1, PUB12, PUB13, PUB14, PUB15, PUB17, PUB18, PUB19, PUB22, PUB23, PUB24, PUB25, PUB26, PUB29,
PUB38, PUB39, PUB4, PUB43, PUB45, PUB8, PUB9, PUCHI, PUM11, PUM12, PUM14, PUM15, PUM16, PUM18, PUM19, PUM21, PUM22, PUM24, PUM25, PUM3, PUM4, PUM5, PUM7, PUM8, PUMP1,
PUP1, PUP11, PUP14, PUP15, PUP19, PUP4, PUP5, PUP7, PUP8, PUP9, PUR ALPHA-1, PUR2, PUR5, PUT1, PUT4, PUX2, PUX3, PUX4, PUX5, PVA12, PWD, PWP2, PXMT1, PXN, PXY,
PYD1, PYD4, PYE, PYK10, PYL1, PYL10, PYL12, PYL13, PYL2, PYL3, PYL4, PYL6, PYM, PYR1, PYRB, PyrD, PYRD, QC, QKY, QPT, QQS, QQT2, QRT1, QRT2, QRT3,
QS, QSOX1, QSOX2, QUA1, QUA3, QUL1, QWRF2, QWRF8, RAB11c, RAB1A, RAB28, RAB6A, RAB7A, RAB8, RABA1f, RABA1i, RABA2c, RABA3, RABA4B, RABA4C, RABA4D, RABA4E, RABA5b, RABA6b, RABB1a,
RABB1C, RABC2A, RABG1, RABG3A, RABG3c, RABG3d, RABH1a, RABH1c, RABH1d, RAC10, RAD23A, RAD23B, RAD23C, RAD23D, RAD5, RAD50, RAD51B, RAD51C, RAD52-1, RAD52-2, RAD54, RALF23, RALFL10, RALFL16, RALFL17,
RALFL19, RALFL20, RALFL22, RALFL24, RALFL25, RALFL27, RALFL30, RALFL33, RALFL34, RALFL4, RALFL5, RALFL9, RAN-1, RAN1, RAN2, RAN3, RAN4, RanBPM, RANGAP2, RAP2.1, RAP2.10, RAP2.11, RAP2.12, RAP2.2, RAP2.4,
RAP2.7, RAP74, RAPTOR1, RAPTOR2, RARE1, RAS1, RAT5, RAV1, RAV2, RAX2, RBCS1A, RBCS2B, RBCS3B, RbcX1, RbcX2, RBK1, RBK2, RBL, RBL1, RBL10, RBL12, RBL14, RBL15, RBL2, RBL3,
RBL5, RBL7, RBOH F, RBOHA, RBOHD, RBP-DR1, RBP1, RBP31, RBP45A, RBP47C, RBP47C', RBR1, RBX1, RCA, RCAR1, RCAR3, RCD1, RCF3, RCI2A, RCI2B, RCK, RCN1, RD19, RD21A, RD21B,
RD22, RD28, RDM1, RDM4, RDR1, RDR2, RDR6, RDUF1, RDUF2, RE2, RECA1, RECA2, RECA3, RECQ4A, RECQ4B, RECQI1, RECQL2, RecQl3, REF4, REM1, REM22, REME1, REN1, REP, RER1,
RER1B, REV, REV1, REV3, RFC1, RFC3, RFI2, RFL1, RFO1, RGA1, RGD3, RGE1, RGF3, RGF4, RGF7, RGL1, RGL2, RGLG1, RGLG2, RGLG3, RGLG4, RGP2, RGP3, RGP4, RGS1,
RGTA1, RGTB1, RGTB2, RGXT3, RH1, RH20, RH36, RH39, RH8, RHA1, RHA1A, RHA2A, RHA2B, RHA3A, RHA3B, RHB1A, RHC2A, RHD1, RHD2, RHD3, RHD4, RHD6, RHF2A, RHL41, RHM1,
RHM3, RHON1, RHS13, RHS14, RHS16, RHS17, RHS19, RHS8, RIBA2, RIC1, RIC10, RIC2, RIC4, RIC5, RIC6, RIC7, RID3, RIE1, RIF10, RIK, RIN1, RIN13, RIN3, RIN4, RING,
RIP1, RIP2, RIP3, RIPK, RK3, RKD3, RKD4, RKD5, RKF1, RKL1, RKP, RL1, RL2, RL3, RL4, RL5, RL6, RLF, RLK, RLK1, RLK4, RLK902, RLM1, RLM3, RLP1,
RLP11, RLP12, RLP13, RLP14, RLP15, RLP16, RLP19, RLP20, RLP21, RLP27, RLP28, RLP29, RLP3, RLP31, RLP32, RLP34, RLP35, RLP36, RLP4, RLP40, RLP43, RLP45, RLP46, RLP47, RLP48,
RLP49, RLP5, RLP50, RLP51, RLP52, RLP54, RLP55, RLP56, RLP57, RLP7, RLP9, RLT2, RMF, RMI1, RMR1, RMV1, RNEE/G, RNR1, RNR2A, RNR2B, RNS1, RNS2, ROC1, ROD1, ROF1,
ROL5, ROP10, ROP2, ROPGAP3, ROPGEF1, ROPGEF12, ROPGEF13, ROPGEF14, ROPGEF2, ROPGEF3, ROPGEF4, ROPGEF6, ROPGEF7, ROPGEF8, ROPGEF9, ROS3, ROS4, ROT4, ROXY2, RPA, RPA1A, RPA2, RPA32B, RPA70B, RPAC43,
RPB5D, RPD1, RPF1, RPF2, RPK1, RPK2, RPL, RPL12-A, RPL18AA, RPL23AB, RPL24A, RPL34, RPL5B, RPN12a, RPN12b, RPN13, RPN1B, RPN5B, RPP1, RPP13, RPP4, RPP5, RPS1, RPS10, RPS11-BETA,
RPS13A, RPS14, RPS15A, rps15ab, RPS15AD, RPS18C, RPS19, RPS2, RPS4, RPS5A, RPS5B, RPS6, RPSAb, RPT1A, RPT2, RPT2a, RPT3, RPT4A, RPT5A, RPT6A, RR1, RR10, RR12, RR13, RR14,
RR16, RR17, RR18, RR19, RR2, RR20, RR21, RR22, RR23, RR24, RR5, RRA1, RRA2, RRA3, RRC1, RRP41L, RRS1, RS2Z32, RS31a, RS41, RSH2, RSH3, RSH4, RSL1, RSL2,
RSL4, RSR4, RST1, RSW10, RSY3, RSZ21, RSZ22, RTFL1, RTFL10, RTFL11, RTFL12, RTFL15, RTFL16, RTFL17, RTFL19, RTFL2, RTFL20, RTFL21, RTFL22, RTFL3, RTFL4, RTFL5, RTFL6, RTFL7, RTFL8,
RTH, RTL1, RTL2, RTL3, RTM1, RTM2, RTM3, RTNLB13, RTNLB3, RTV1, RUG1, RUG2, RUG3, RUL1, RUP1, RUP2, RUS3, RUS4, RUS5, RUS6, RUXF, RVE1, RVE2, RVE8, RWA1,
RXF12, RXW8, S1P, S6K2, SAB, SAC3B, SAC3C, SAC51, SAC52, SAC8, SAC9, SAD2, SADHU1-2, Sadhu4-2, SADHU5-2, SAE2, SAF1, SAG101, SAG12, SAG13, SAG18, SAG20, SAG21, SAG29, SAHH2,
SAL1, SAL2, SAM-2, SAM1, SAMBA, SAMC1, SAMC2, SAMDC, SAP, SAP10, SAP7, SAPX, SAR1, SAR1B, SAR2, SARA1A, SARD1, SARK, SAT32, SAUR15, SAUR20, SAUR21, SAUR24, SAUR28, SAUR36,
SAUR68, SAUR9, SAY1, SBE2.1, SBE2.2, SBH1, SBH2, SBP1, SBP3, SBT1.3, SBT3.12, SBT4.12, SBT4.13, SBTI1.1, SC35, SCA3, SCAB1, SCAMP3, SCAR2, SCAR4, SCC3, SCD1, SCE1, SCI1, SCL1,
SCL14, SCL21, SCL28, SCL3, SCL30, SCL33, SCL5, SCL8, SCN1, SCO1, SCO2, SCO3, scpl10, SCPL11, SCPL12, SCPL13, scpl14, scpl18, scpl2, scpl20, scpl21, scpl22, scpl23, SCPL27, scpl28,
scpl29, scpl30, scpl31, SCPL32, SCPL34, scpl35, scpl36, scpl37, scpl39, SCPL43, SCPL45, scpl46, scpl47, scpl48, SCPL49, SCPL51, scpl6, SCPL7, SCPL9, SCRL14, SCRL15, SCRL16, SCRL17, SCRL18, SCRL21,
SCRL22, SCRL23, SCRL25, SCRL26, SCRL3, SCRL4, SCRL6, SCRL9, SCRM2, SCY1, SD1-13, SD1-29, SD2-5, SDC, SDD1, SDE3, SDE5, SDF2, SDG11, SDG14, SDG16, SDG2, SDG20, SDG21, SDG25,
SDG29, SDG37, SDG4, SDG40, SDH2-1, SDH3-1, SDH4, SDH6, SDH7, SDIR1, SDN1, SDN2, SDP1-LIKE, SDP6, SDR1, SDR2, SDR3, SDR4, SDS, SDT, SE, SEC, SEC10, SEC14, SEC15B,
SEC1A, SEC1B, SEC3B, SEC5A, SEC5B, SEC6, SEC61 BETA, SEC8, SEH1H, SELT, SEN1, SEN2, SEOa, SEOR1, SEP1, SEP2, SEP4, SERAT1;1, SERAT2;1, SERAT2;2, SERK1, SERK2, SERK4, SERK5, SERPIN1,
SESA4, SETH3, SETH5, SETH6, SEU, SEX1, SEX4, SFC, SFGH, SFH12, SFH3, SFP2, SFR2, SGB1, SGF29b, SGP1, SGP2, SGR2, SGR5, SGR9, SGS3, SGT, SHA, SHA1, SHH1,
SHH2, SHI, SHL1, SHM2, SHM3, SHM6, SHM7, SHOC1, SHOT1, SHP1, SHR, SHS1, SHT, SHV2, SHV3, SHW1, SHY2, SIAR1, SIB1, SIEL, SIG2, SIGA, SIGC, SIGE, SIGF,
SIM, SINAT2, SIP1, SIP1;2, SIP1A, SIP2, SIP2;1, SIP3, SIR, SIRANBP, SIS, SIZ1, SK1, SK13, SK14, SK18, SK19, SK20, SK21, SK32, SK41, SK5, SK6, SKB1, SKD1,
SKdZeta, SKIP, SKIP1, SKIP16, SKIP2, SKIP3, SKIP4, SKIP5, SKL1, SKL2, SKOR, SKP2A, SKP2B, sks10, sks14, sks16, sks18, SKS2, sks3, sks5, SKS6, sks7, sks8, sks9, SKU5,
SLAH2, SLAH4, SLD1, SLD2, SLD5, SLG1, SLK1, SLO1, SLP2, SLP3, SLY1, SLY2, SMAP1, SMAP2, SMC2, SMC5, SMC6A, SMG7, SMO1-1, SMO1-2, SMO2-1, SMO2-2, SMP2, SMT1, SMT2,
SMU1, SMU2, SMZ, SNAP29, SNAP30, SNAP33, SNC1, SNC4, SNF7.1, SNF7.2, SNL1, SNL3, SNL4, SNL5, SNL6, SNM1, SNOR108, SNOR30, SNOR77, SnRK1.3, SNRK2-8, SNRK2.10, SNRK2.2, SNRK2.3, SNRK2.4,
SNRK2.5, SNRK2.7, SNX1, SNX2b, SNZ, SOB3, SOB5, SOBIR1, SOG1, SOL1, SOM, SOS1, SOS2, SOS3, SOS4, SOT12, SOT18, SOT7, SP1L4, SP1L5, SPA1, SPA3, SPA4, SPD1, SPDS2,
SPDS3, SPI, SPIK, SPK1, SPL, SPL1, SPL11, SPL12, SPL14, SPL2, SPL3, SPL4, SPL7, SPL9, SPO11-2, SPP, SPP1, SPP2, SPPA, SPPL1, SPPL2, SPPL3, SPR1, SPS1F, SPS2,
SPS2F, SPS3F, SPT, SPX1, SPX2, SPX3, SPX4, SPY, SQD1, SQD2, SQE2, SQE6, SQP1, SQS1, SR, SR1, SR30, SR34, SR34a, SR34b, SR45, SR45a, SRC2, SRD2, SRF1,
SRF2, SRF3, SRF4, SRF5, SRF6, SRF7, SRF8, SRFR1, SRG3, SRO1, SRO2, SRO3, SRO4, SRO5, SRP2, SRS, SRS2, SRS4, SRS5, SRS6, SRT2, SRX, SS1, SS2, SS3,
SS4, SSE1, SSI2, SSL1, SSL3, SSL4, SSN2, SSP, SSP4, SSP4b, SSR16, ST2B, STE1, STH, STI, STIPL1, STL2P, STM, STN7, STO, STOP1, STP1, STP12, STP14, STP2,
STP4, STP6, STR18, STRS2, STS, STT3A, STT3B, STY17, STY2, STY46, STZ, SUA, SUB, SUB1, SUC1, SUC2, SUE4, SUF4, SUFE2, SULA, SULTR1;1, SULTR1;2, SULTR1;3, SULTR3;1, SULTR3;2,
SULTR3;4, SULTR3;5, SULTR4;2, SUMM2, SUMO1, SUMO2, SUN2, SUP, SUR1, SURF1, SUS1, SUS2, SUS3, SUS4, SUS5, SUS6, SUT2, SUT4, SUV2, SUVH1, SUVH2, SUVH3, SUVH4, SUVH5, SUVH6,
SUVH7, SUVH9, SUVR1, SUVR2, SUVR4, SVL1, SVL2, SVL3, SVL4, SVR3, SVR7, SWA1, SWAP70, SWC2, SWEET1, SWEET10, SWEET11, SWEET13, SWEET14, SWEET17, SWEET2, SWEET3, SWEET4, SWEET7, SWEETIE,
SWI3C, SWN, SWP, SYCO ARATH, SYD, SYN1, SYN2, SYN3, SYN4, SYNC1, SYP111, SYP112, SYP121, SYP123, SYP124, SYP125, SYP131, SYP21, SYP23, SYP31, SYP32, SYP41, SYP42, SYP61, SYP71,
SYP72, SYP73, SYTA, SYTB, SYTC, SYTD, TAA1, TAAC, TADA, TAF11, TAF12, TAF13, TAF15, TAF2, TAF4, TAF4B, TAF5, TAF8, TAFII15, TAFII21, TAFII59, TAG1, TAO1, TAP46, TAPX,
TAR1, TAR2, TAS1A, TAS1B, TAS1C, TAS2, TAS3, TAS3b, TAT3, TAT7, TBL1, TBL10, TBL11, TBL12, TBL15, TBL16, TBL18, TBL2, TBL21, TBL22, TBL23, TBL25, TBL26, TBL27, TBL28,
TBL3, TBL30, TBL31, TBL32, TBL33, TBL34, TBL38, TBL39, TBL4, TBL41, TBL42, TBL5, TBL6, TBL7, TBL8, TBL9, TBP1, TBP2, TCH2, TCP-1, TCP1, TCP10, TCP11, TCP12, TCP14,
TCP15, TCP16, TCP17, TCP2, TCP24, TCP3, TCP4, TCP5, TCP8, TCP9, TCTP, TCX2, TDP1, TDR1, TDT, TDX, TED3, TED4, TED7, TEJ, TEL1, TEL2, TEM1, TERT, TES,
TET10, TET13, TET14, TET16, TET2, TET3, TET4, TET5, TET6, TET7, TET8, TET9, TEX1, TFL1, TFL2, TGA1, TGA10, TGA3, TGG1, TGG3, TH1, TH7, TH8, THA1, THA2,
THAS1, THH1, THI2.1, THI2.2, THO2, THO5, THO7, THY-1, THY-2, TI1, TIC, Tic20-I, Tic22-III, TIC40, Tic62, TIF3C2, TIF3H1, TIFY10B, TIFY7, TIL, TIL1, TIL2, TIM, TIM17-3, TIM23-1,
TIM44-1, TIN1, TINY2, TIP, TIP1, TIP1;3, TIP2, TIR1, TK1a, TK1b, TKI1, TKL, TKPR2, TL29, TLL1, TLP-3, TLP1, TLP10, TLP11, TLP3, TLP4, TLP5, TLP6, TLP7, TLP8,
TLP9, TMAC2, TMK1, TMM, TMN1, TMN6, TMO6, TMT2, TNO1, tny, TO2, TOC1, TOC132, TOC33, TOC34, TOC64-V, TOC75-III, Toc90, TOE2, TOE3, TOM1, TOM20-1, TOM20-2, TOM20-3, TOM20-4,
TOM2A, TOM3, TOM6, TOM7-2, TON1A, TON1B, TOP1ALPHA, TOP1BETA, TOP3A, TOPII, TOPP2, TOPP3, TOPP5, TOPP6, TOPP8, TOR, TOR1, TOZ, TPC1, TPD1, TPI, TPK1, TPK2, TPK4, TPL,
TPP, TPP2, TPPB, TPPC, TPPD, TPPE, TPPG, TPPH, TPPI, TPPJ, TPR1, TPR14, TPR15, TPR16, TPR2, TPR3, TPR4, TPR7, TPR8, TPR9, TPS02, TPS03, TPS04, TPS1, TPS10,
TPS12, TPS13, TPS14, TPS2, TPS21, TPS3, TPS4, TPS8, TPST, TPX2, TRA2, TRANS11, TRB1, TRB2, TRB3, TRE1, TRFL1, TRFL10, TRFL2, TRFL6, TRFL7, TRFL8, TRFL9, TRH1, TRI,
TRIP-1, TRM10, TRM11, TRM13, TRM14, TRM15, TRM17, TRM20, TRM21, TRM23, TRM24, TRM25, TRM26, TRM27, TRM3, TRM30, TRM34, TRM4, TRM7, TRM9, TRN1, TRN2, TRO, TROL, TRP1,
TRX-M4, TRX3, TRX5, TRXF1, TRXF2, TRY, TRZ3, TS1, TSA1, TSB1, TSBtype2, TSC10B, TSD2, TSF, TSK, TSL, TSO1, TSO2, TSPO, TT1, TT10, TT16, TT2, TT4, TT5,
TT7, TTA1, TTA2, TTG1, TTG2, TTL, TTL1, TTL2, TTL3, TTL4, TTN5, TTN9, TUA4, TUA6, TUB2, TUB5, TUB8, Tudor1, Tudor2, TUF, TWD1, TWN2, TXR1, ty2, U2.3,
U2.5, U2.7, U2AF35B, U2B'', U3B, U4.2, U49.1, U6-1, U6-26, U60.1F, UAH, UBA 2, UBA1A, UBC1, UBC10, UBC12, UBC13, UBC14, UBC17, UBC19, UBC20, UBC22, UBC23, UBC27, UBC29,
UBC30, UBC32, UBC33, UBC34, UBC35, UBC36, UBC37, UBC4, UBC6, UBC7, UBC9, UBP1, UBP12, UBP13, UBP14, UBP15, UBP16, UBP17, UBP18, UBP19, UBP1A, UBP2, UBP20, UBP21, UBP22,
UBP23, UBP24, UBP25, UBP26, UBP5, UBP7, UBP8, UBP9, UBQ1, UBQ10, UBQ14, UBQ3, UBQ5, UBQ7, UBQ8, UCC2, UCC3, UCH1, UCH2, UCH3, UCL1, UCN, UCNL, UCP2, UCP5,
UDG4, UEV1D-4, UFD1, UGD1, UGD3, UGE2, UGE3, UGE5, UGLYAH, UGP1, UGP2, UGP3, UGT71C2, UGT71C3, UGT71C4, UGT71D1, UGT72E1, UGT72E2, UGT73B5, UGT73D1, UGT74B1, UGT74E2, UGT74F1, UGT74F2, UGT75B1,
UGT75B2, UGT76B1, UGT76E11, UGT78D2, UGT78D3, UGT80B1, UGT84A1, UGT84A2, UGT84A3, UGT84A4, UGT84B1, UGT84B2, UGT85A1, UGT85A3, UGT85A4, UGT85A7, UGT87A2, UGT88A1, UK/UPRT1, UKL2, UKL3, UKL4, UKL5, ULI3, ULP1D,
ULT1, ULT2, UMAMIT10, UMAMIT11, UMAMIT12, UMAMIT13, UMAMIT14, UMAMIT15, UMAMIT17, UMAMIT19, UMAMIT20, UMAMIT22, UMAMIT23, UMAMIT24, UMAMIT26, UMAMIT27, UMAMIT29, UMAMIT30, UMAMIT31, UMAMIT32, UMAMIT33, UMAMIT34, UMAMIT35, UMAMIT36, UMAMIT37,
UMAMIT38, UMAMIT39-psi, UMAMIT4, UMAMIT42, UMAMIT43-psi, UMAMIT45, UMAMIT46, UMAMIT47, UMAMIT8, UMAMIT9, UND, UNE1, UNE10, UNE12, UNE14, UNE15, UNE16, UNE17, UNE2, UNE4, UNE7, UNG, UP6, UPB1, UPL1,
UPL2, UPL4, UPL5, UPL6, UPL7, UPM1, UPS1, UPS2, UPS4, URE, URED, UREF, UREG, URH1, URH2, URO, USP, USPL1, UTR1, UTR2, UTR3, UTR6, UVH1, UVH3, UVH6,
UVR8, UXS3, UXS5, UXS6, VAL3, VAM3, VAMP711, VAMP712, VAMP713, VAMP714, VAMP723, VAMP724, VAMP726, VAMP727, VAMP728, VAP27-1, VAP27-2, VAR1, VAT1, VATG3, VCL1, VCR, VDAC1, VDAC2, VDAC3,
VDAC4, VDAC5, VDD, VEL1, VEL2, VEL3, VEP1, VFB1, VFB2, VGT1, VHA-A1, VHA-A2, VHA-A3, VHP2;2, VIK, VIM1, VIM5, VIN3, VIP1, VIP2, VIP4, VIP5, VIT1, VLN1, VLN2,
VLN3, VLN4, VLN5, VND1, VOZ1, VOZ2, VP2, VPS11, VPS15, VPS2.1, VPS2.2, VPS2.3, VPS20.2, VPS22, VPS24.2, VPS25, VPS26A, VPS26B, VPS28-1, VPS28-2, VPS35A, VPS35B, VPS41, VPS54, VPS9B,
VRN1, VRN2, VRN5, VSP1, VSP2, VSR1, VSR3, VSR4, VSR5, VTC2, VTC4, VTC5, VTI13, VTI1B, WAG1, WAG2, WAK1, WAK3, WAK4, WAKL1, WAKL10, WAKL3, WAKL4, WAKL5, WAKL6,
WAKL7, WAT1, WAVE2, WAVE5, WAVH1, WAVH2, WDR55, WDR5a, WDR5b, WEB1, WEE1, WES1, WIH1, WIH2, WIH3, WIN1, WIN2, WIP1, WIP2, WIT1, WIT2, WLIM2a, WLIM2b, WNK1, WNK10,
WNK2, WNK4, WNK5, WNK7, WNK9, WOL, WOX1, WOX10, WOX11, WOX12, WOX13, WOX2, WOX8, WPP1, WPP2, WPP3, WR3, WRI1, WRI4, WRKY11, WRKY12, WRKY13, WRKY14, WRKY17, WRKY18,
WRKY19, WRKY2, WRKY20, WRKY21, WRKY22, WRKY27, WRKY28, WRKY29, WRKY3, WRKY30, WRKY31, WRKY32, WRKY33, WRKY35, WRKY38, WRKY39, WRKY40, WRKY45, WRKY47, WRKY48, WRKY50, WRKY53, WRKY54, WRKY57, WRKY58,
WRKY61, WRKY64, WRKY65, WRKY66, WRKY67, WRKY68, WRKY69, WRKY70, WRKY71, WRKY75, WRKY8, WRKY9, WRR4, WSD1, WSIP2, WUS, WYR, XBAT31, XBAT32, XBAT33, XBAT34, XBAT35, XBCP3, XCT, XDH1,
XDH2, XEG113, XERICO, XF1, XGD1, XI-I, XIA, XIB, XIC, XID, XIE, XIF, XIG, XIH, XIJ, XIK, XIP1, XK-2, XLG1, XLG2, XND1, XPB1, XPB2, XPL1, XPO1A,
XPO1B, XRCC2, XRN3, XT2, XTH1, XTH10, XTH11, XTH13, XTH14, XTH15, XTH16, XTH17, XTH18, XTH19, XTH2, XTH21, XTH24, XTH25, XTH26, XTH28, XTH29, XTH3, XTH30, XTH31, XTH32,
XTH33, XTH4, XTH7, XTH8, XTR6, XW6, XXT3, XXT4, XXT5, XYL4, XYLT, XYP2, Y14, YAB2, YAB5, YAK1, YAO, YCF37, YDA, YKT61, YLS5, YLS7, YLS8, YSL1, YSL2,
YSL3, YSL4, YSL6, YSL7, YSL8, YUC1, YUC10, YUC11, YUC2, YUC3, YUC4, YUC5, YUC8, YUC9, YY1, ZAP1, ZAT11, ZAT7, ZCF125, ZCF37, ZCW7, ZDS, ZEU1, ZF1, ZF14,
ZF2, ZFHD1, ZFN2, ZFN3, ZFP10, ZFP2, ZFP3, ZFP4, ZFP5, ZFP7, ZFP8, ZFWD1, ZIF1, ZIGA4, ZIP1, ZIP10, ZIP11, ZIP12, ZIP2, ZIP3, ZIP4, ZIP5, ZIP7, ZIP8, ZKT,
ZPR1, ZPR3, ZPR4, ZTL, ZW18, ZW2, ZYP1a, ZYP1b
